# familial partial lipodystrophy type 6

Organism: Xenopus laevis
Source: Alliance of Genome Resources disease annotations
Evidence codes: IEA electronic annotation

A familial partial lipodystrophy characterized by autosomal recessive inheritance that has material basis in mutation in the LIPE gene on chromosome 19q13.

Associated genes (2):
- lipe.L (lipase, hormone-sensitive L homeolog): implicated via orthology, IEA based on LIPE (Hsa)
- lipe.S (lipase, hormone-sensitive S homeolog): implicated via orthology, IEA based on LIPE (Hsa)

Identifier: DOID:0070206
Synonyms: familial partial lipodystrophy associated with LIPE mutations; FPLD6; LIPE-related condition; LIPE-related familial partial lipodystrophy; LIPE-related FPLD
Parent terms: is a familial partial lipodystrophy; is a autosomal recessive disease
